ZNF17 (zinc finger protein 17)
Homo sapiens, ChEA3 tissue library, liver

Content: genes co-expressed with the factor in samples of this tissue

Co-expressed genes (300):
RP11-366M4.11, ZNF416, ZNF543, ELOCP19, ZNF256, ZNF776, ZNF197, BRAF, DDX20, ZNF418, ZSCAN12, ZNF551, CRNKL1, ATP7A, LIN9, ZNF805, MCPH1, RIF1, ZNF132, FAM199X, WDR48, BRAFP1, SPRTN, ATAD2B, ZNF398,
XRCC5, GZF1, RSBN1, ZNF772, SMARCAD1, TAF5, MED23, BCLAF1, NUP107, NEDD1, ZNF175, FCF1P7, KRIT1, INTS2, ZNF530, NUP133, PCF11, ZNF548, WDR35, PHF6, NAA25, MATR3, PNPLA8, VPS13A, CARNMT1,
CENPP, CDC27, ZNF417, MCM9, TOP2B, CCP110, GJA1P1, CNN2P9, ZGRF1, PPP1R12A, MTREX, IQCB1, MARCHF7, MTF2, SENP6, RP11-75A9.3, RPL5P7, SMARCAL1, UBR1, ZNF594, ANKRD61, ZBTB24, RP11-46A10.6, ZNF644, SP4,
APC, RP11-674I16.1, ANAPC1, HEATR1, RBM15, ERI1, SDE2, SF3B1, DNTTIP2, DBF4, ZNF845, HBS1L, RP11-329J18.4, BBS9, KATNA1, UBN2, ST8SIA6, ZNF420, ZNF586, ACAP2, ATP11B, G2E3, ZFR, HAUS6, TMEM168,
HFM1, SMARCA5, GAPDHP52, NKRF, CAPN7, RPL7AP10, ZSCAN25, ZNF800, BAZ1B, NKAPD1, AC005042.2, STRN, RANBP2, OSBPL8, WRN, PIKFYVE, CEP295, RPL7P57, EIF4HP2, CLASP2, ZNF182, PRPF40A, RP11-673E1.3, DHX9, CPSF6,
RP11-445J14.1, GTF3C3, AMMECR1, GPATCH11, RP11-392E22.3, EPS15, CNOT4, ITGA4, YOD1, PPIP5K2, ZNF678, CCDC160, SP3, RBM12B, RFXAP, USP37, RPL5P21, ZNF45, ZNF134, RP11-293A21.2, VRK1, TTC27, DSTYK, PPP1R2P6, LNPEP,
ZW10, FBXO5, AGPAT5, TGS1, ZNF227, GAPVD1, RPL7P49, THAP12, DNA2, ZUP1, KBTBD8, JTBP1, ZNF304, AGTPBP1, RPS24P12, EEF1B2P3, RAD18, FBXO34, POT1, C8orf88, MORC3, TPR, BTRC, GPR52, MAP2K4P1,
DHX15, FAM13B, DCAF17, NAA15, AC073850.6, ADCY7, GLMN, TRIM33, ZNF225, PLK4, STXBP5, KCTD9P1, ZNF8-ERVK3-1, ATP6V0A2, SCAF8, BORA, RBM44, RASA1, LARS1, ANKRD42, ZKSCAN5, TRIP12, WDFY1, RHOT1, U51561.1,
DDX6, KRR1, FNBP1P1, FAM151B, BLM, CCL1, SHLD2P2, IKZF2, TAS2R5, AFG2A, RANBP6, HLTF, CSNK1G2P1, RBL1, CUL1, TAF4B, AC083875.2, PALB2, SMCHD1, PAICSP5, POLQ, NUP50, VTI1A, CEP57L1, SEPTIN14P12,
HMGN1P8, POLR2M, TAF1B, STAG1, MTX3, NBAS, CAB39, U2SURP, SASS6, GIGYF2, IPPK, ASCC3, USP15, KNL1, DCP2, AC108448.2, TEX10, ZNF264, XPO4, JARID2, ATM, MTND4LP7, FAR1, SMC5, PLCG2,
SRSF1, USP24, UBE2CP1, BMP2K, ABCE1, NUP98, SLC37A3, BRIP1, ZNF195, HSPD1P11, CHD9, ZNF14, TTF2, AGK, TFCP2, TAS2R3, ZZZ3, TASOR, RP11-454L9.2, MKRN2, NCBP1, NUP205, SMC2, MIS18BP1, HIPK1,
NUP153, RAD51B, SEC22C, RP11-381E24.1, ZNF724, RPL4P6, FUBP1, TRDMT1, CTD-2007H13.1, URB2, ZNF639, KDM5A, BDP1, SLC25A21, PPP6R3, SDHDP2, MPHOSPH9, LDB1, ZNF701, KIF18A, COG5, ANKRD27, CPAP, KDM4C, POFUT3
